# ATP generation from poly-ADP-D-ribose

Organism: Gallus gallus
Source: Gene Ontology annotations
Aspect: biological process
Evidence codes: IBA biological aspect of ancestor; IEA electronic annotation; ISS sequence or structural similarity

The process of generating ATP in the nucleus from poly-ADP-D-ribose. Nuclear ATP generation is required for extensive chromatin remodeling events that are energy-consuming.

Genes annotated directly (3):
- NUDT5 (nudix hydrolase 5): involved in, IEA
- PARP1 (poly(ADP-ribose) polymerase 1): involved in, IEA; ISS
- PARG (poly(ADP-ribose) glycohydrolase): involved in, IBA; IEA

Identifier: GO:1990966
Parent terms: is a macromolecule metabolic process; is a ATP metabolic process
